Organism: Homo sapiens
Source: Harmonizome dataset COSMIC Cell Line Gene Mutation Profiles
Set type: cell line
Association: gene-cell line associations by mutation of gene in cell line
Measurement: gene mutation by data aggregation

Genes (515):
C1QTNF9B, FOLR3, PCNT, BAZ1A, ATP6V1B2, TIGD2, APOA1, DCHS1, CECR2, FGL1, SYNPO2L, NLRP7, ARID5B, SARS1, PDE4DIP, FZD7, DLG5, PCDHB13, EHMT1, THBD, FAM234A, SETD1B, PPP1R3C, ZMYM1, OR2V2,
HVCN1, DGKQ, CMTM2, DDX55, AMY2A, WDR59, TAF1C, SCAPER, ARHGAP18, SERF2, FGFR3, MYO16, TSPYL6, PKP2, LARP4B, SCAMP3, ROS1, WDR1, MASP1, ADARB1, ZNF394, IPO9, SPEN, ACVR1, RASEF,
MMS22L, STON2, ARFGEF1, MMACHC, MDN1, SNRPN, TREML2, GPR158, PHRF1, ZFP30, DACT1, GDF6, BET1L, CD93, MED24, HTR6, OXA1L, CCNC, IDO2, ODF2, HRNR, MUC5AC, TET3, TRAF7, BCO1,
WFDC2, ANKRD36, CCT3, MATN1, COBL, KLRG2, KDM5D, SERPINA1, PIGR, SPNS2, LBP, CLIC4, SULF2, TTN, MAMDC4, PVRIG, IL18RAP, SMG1, ZFHX2, DCC, KLKB1, LTF, OR2A4, ARHGEF15, EPPK1,
ASB17, GREB1, MCAT, ARHGEF2, DCHS2, ORC5, PAX7, OR2L2, BRSK2, STAT4, NBEA, DHX9, ADAMTSL5, TFPI, RFWD3, RCN1, LCE2A, PKD2L1, NPC1, CHRNA10, ACTN1, MRPL2, CPAP, KMT2D, ATOSB,
CCDC39, NACAD, LSM14B, FOLH1, DPYD, PTPRT, CKAP2, SCN10A, ARHGAP30, PRRC2A, FXR1, KIF1A, POGLUT2, ZNF28, SMTN, ABCG8, ZNF366, SPMIP8, MAP3K5, ASAP2, SC5D, STX5, ELK3, GAS6, FSTL5,
PDZD11, COL1A2, OR52M1, RTTN, KCNH5, ZNF687, RPN2, ZNF236, CD248, COL4A3, PRAMEF11, DHX58, ZFP36L2, LIMD1, FBXO40, CPEB4, KDM6B, PCMTD2, DAPK3, TRAIP, MUC12, USO1, SAMM50, NRROS, RIC8B,
H2AC17, LILRB2, SDK2, CRIPAK, RYR2, BCL9L, PDPR, DSCAM, RHPN2, ARHGDIG, PICK1, MC4R, KLHL20, ADAM12, DNAH1, GLCCI1, DUSP9, AOC3, TYK2, BOLL, ABCC3, DST, ZZEF1, CNTNAP4, SLC6A19,
TAF4, PAPLN, PRR21, SIDT2, PRDM10, NCKAP5, MUC6, TSSC4, STAM, RP1L1, TPRA1, ZNF33A, TNS3, LRRC42, ITIH6, PARD3, RARG, SPTBN5, GRK4, FAM13B, ABCB4, FAM8A1, NBEAL1, RHCG, ZNF534,
PEAK1, COL22A1, FXR2, MYOM2, MUC16, SALL4, RERE, NR0B1, OSBPL5, ARHGEF4, STARD9, TINAGL1, HSPA13, ZNF454, B3GNT3, SSTR5, TRPC7, MOV10L1, PLEKHD1, OCM2, AKT2, USP7, MTSS2, HSPG2, TTLL5,
MYH11, SH3TC1, EPB41L4B, LRFN3, USH2A, SBNO1, CEP126, MRTFB, TTYH3, DNAAF19, DNAH17, RUNX1, HINT2, TCP11, EP300, TOM1, HERC1, PLEKHG5, UNC13D, PI4K2A, ZNF587, CDSN, MYOM3, SERPINH1, ANKRD30A,
FER1L6, CHTF18, NOTCH3, SMARCC1, ARHGEF16, WNK4, SPINK5, MUC4, NRAS, PLA2G4A, PAFAH1B2, AAGAB, DNAH2, RPA2, LAMB2, ITGA7, OC90, CFH, HOXA1, MUC2, INPP5J, SCN3A, POLR1C, PITPNM3, IRF7,
ZNF208, CD6, HSF1, NAV2, TRIOBP, PLXNA2, RNF4, SLC29A2, BUD13, ISX, CRY1, EIPR1, ADSS2, TMEM234, CD109, DCLK1, NCF4, PAX6, OPLAH, TNN, CYP2C18, OSM, ATAD2, APBA3, SLAMF8,
FAM149A, MTIF3, RAP1GAP, CDHR5, HLCS, PCLO, KRT19, ZNRF4, MXRA5, ANKRD54, USP54, PCDHA13, PCDH12, SLC10A1, EPG5, DSC1, SYNE1, PLEKHM1, TOP3A, FRAS1, DCLK2, SLC16A5, USP25, TAAR5, ANPEP,
KIF25, TIMD4, TBX6, KPNA5, PCDHB1, FBXL18, ARHGEF40, LPCAT1, DEPDC1, KIF19, VPS52, TMEM31, CEP192, TECTA, CLDN9, SALL3, CSPG4, ZNG1A, INTS7, CDC25C, CNDP1, PCDH11Y, ALG13, NKX6-1, RELN,
SCO2, SF3B2, IGSF5, KCNH7, COL6A2, UGT2A3, ACOT7, IL6R, SLC12A7, TXNDC8, NLRP13, ZNF862, EZH2, KRTAP4-1, OR1L6, CFHR5, ANK2, HECW2, COBLL1, SCUBE1, MYO10, SLC6A1, IL2RB, CLCA4, TCHH,
METTL2B, RASGRP3, SYTL5, JAKMIP3, MUC15, WBP11, OTOF, MRGPRD, CASS4, ENDOG, RREB1, TP53, SH2B3, TACC2, MARCO, MSI2, USP6, ZNF511, FBF1, DOCK6, LPAR1, BRD10, NUP98, GAD2, CRAMP1,
TMEM255A, ALPL, CACNA1B, RFPL1, CAP2, RANBP2, BAZ2A, FOS, WDFY3, ALPK2, ASGR1, MMRN2, CIITA, MKRN3, INF2, CLASP1, WDR81, STX11, HSPA14, TULP4, FBXL2, ITGA3, LILRB5, KATNB1, FSCN2,
ITIH4, MYO6, ABCA8, ACD, ZMIZ2, OGFR, MFSD2A, KLHL17, TFPI2, TMEM176A, FREM2, TTLL3, UGT2B10, L3MBTL1, ZNF185, SPOCD1, KRTAP4-2, PPFIA3, BBS9, CLCNKA, CWH43, TGFBR2, NFATC2, ZNF683, SNED1,
SNTB1, MEX3D, HOGA1, APOBEC3B, ZFC3H1, CD200, VAX2, SLC6A9, TTBK1, CYP2A13, ARRB2, RWDD2B, ABCA1, TAB1, KIFC1, LAPTM5, ADGRL2, FCRLA, RUNDC1, ATP2C2, SLFN12L, RAB3IP, ANKEF1, DCTN1, HCAR1,
MRM3, POU2F3, BTAF1, RALGDS, PTPRM, PAPSS2, PHF6, PDE11A, MUC5B, FGFR4, MYH8, STAB1, KLHDC4, SYNGAP1, LRP5

Gene set: TALL-1
A immortal human bone marrow-derived cell line cell that has the characteristics: Human T-cell line derived from acute lynphblastic leukemia. TKG0251 (Deposited from Tohoku Univ.). (Cell Line Ontology, CLO_0051547)
